microRNA: rno-miR-133b-5p
Species: Rattus norvegicus
Database: miRDB v6.0
Method: targets predicted by MirTarget, scored from 50 to 100; a score above 80 is most likely real

Predicted targets, score 80 to 90 (22):
- Gpx8 (glutathione peroxidase 8)
- Slc23a2 (solute carrier family 23 member 2)
- Arel1 (apoptosis resistant E3 ubiquitin protein ligase 1)
- Nsd2 (nuclear receptor binding SET domain protein 2)
- C1h11orf24 (similar to human chromosome 11 open reading frame 24)
- Arhgef18 (Rho/Rac guanine nucleotide exchange factor 18)
- Stmn4 (stathmin 4)
- Hspa13 (heat shock protein family A (Hsp70) member 13)
- Rbm20 (RNA binding motif protein 20)
- Gale (UDP-galactose-4-epimerase)
- Nup205 (nucleoporin 205)
- Tubgcp3 (tubulin gamma complex component 3)
- Slc39a8 (solute carrier family 39 member 8)
- Meis2 (Meis homeobox 2)
- Ciao2a (cytosolic iron-sulfur assembly component 2A)
- Samd10 (sterile alpha motif domain containing 10)
- Gpr83 (G protein-coupled receptor 83)
- Ralgapa1 (Ral GTPase activating protein catalytic subunit alpha 1)
- Cd180 (CD180 molecule)
- Mbip (MAP3K12 binding inhibitory protein 1)
- Sfrp1 (secreted frizzled-related protein 1)
- Vapa (VAMP associated protein A)

Predicted targets, score 90 to 100 (9):
- Arl4a (ARF like GTPase 4A)
- C17h6orf62 (similar to human chromosome 6 open reading frame 62)
- Cyp2g1 (cytochrome P450, family 2, subfamily g, polypeptide 1)
- Gpr162 (G protein-coupled receptor 162)
- Lhx2 (LIM homeobox 2)
- Tdh (L-threonine dehydrogenase)
- Trdn (triadin)
- Uba6 (ubiquitin-like modifier activating enzyme 6)
- Ybx1 (Y box binding protein 1)
